# Fulminant type 1 diabetes mellitus

Organism: Homo sapiens
Source: DisGeNET, all sources
Class: Disease or Syndrome

Score below 0.1, mostly text-mined (9):
AMY2A CD68 GCG HLA-DQA1 CXCL10 IRF3 ITGAX PLAAT4 ZBP1

UMLS: C3495814
